Cell type: Misc_178, allen brain
Species: Homo sapiens
Database: Human Reference Atlas ASCT+B tables
Located in: brain
Organ: allen brain
References: Siletti, Kimberly et al. 2022. "Transcriptomic diversity of cell types across the adult human brain." bioRxiv. https://doi.org/10.1101/2022.10.12.511898; https://doi.org/10.1101/2022.10.12.511898

Gene markers (4):
- CTC-340A15.2
- CTC-535M15.2
- RP11-370B11.4
- RP11-719N9.1
